Organism: Xenopus tropicalis
Source: Alliance of Genome Resources disease annotations
Evidence codes: IEA electronic annotation

Associated genes (1):
- vps11 (VPS11, CORVET/HOPS core subunit): implicated via orthology, IEA based on VPS11 (Hsa)

Disease: dystonia 32
A dystonia characterized by onset of symptoms in adulthood, sustained or intermittent muscle contractions causing abnormal movements or posturing. The disorder is slowly progressive with eventual generalized involvement of the limbs, trunk, neck, and larynx, resulting in dysarthria and dysphagia. Brain imaging may show abnormalities in the basal ganglia that has material basis in homozygous mutation in the VPS11 gene on chromosome 11q23.
Identifier: DOID:0060939
Synonyms: DYT32
Parent terms: is a autosomal recessive disease; is a dystonia
